multifocal hepatic necrosis
Mus musculus, Mouse Genome Informatics, Mammalian Phenotype annotations of single-gene genotypes

morphological changes resulting from multiple localized areas of pathological death of liver tissue; usually due to irreversible damage

Identifier: MP:0001655
Synonyms: multifocal liver necrosis; multifocally necrotic liver
Parent terms: is a hepatic necrosis

Genes whose perturbation gives this phenotype (10):
- Aga (aspartylglucosaminidase): Aga<tm1Vk>/Aga<tm1Vk> PMID:9777961
- Ccr2 (C-C motif chemokine receptor 2): Ccr2<tm1Brv>/Ccr2<tm1Brv> PMID:9362535
- Clca2 (chloride channel accessory 2): Clca2<tm1Dgen>/Clca2<tm1Dgen>
- Foxp3 (forkhead box P3): Foxp3<sf>/Y PMID:2053595
- Ikzf1 (IKAROS family zinc finger 1): Ikzf1<tm1Kge>/Ikzf1<tm1Kge> PMID:7923373
- Il22 (interleukin 22): Il22<tm1.1Lex>/Il22<tm1.1Lex> PMID:18264109
- Sptb (spectrin beta, erythrocytic): Sptb<ja>/Sptb<ja>
- Stat1 (signal transducer and activator of transcription 1): Stat1<tm1Dlv>/Stat1<tm1Dlv> PMID:8608598
- Tgfb1 (transforming growth factor, beta 1): Tgfb1<tm1Doe>/Tgfb1<tm1Doe> PMID:1436033
- Unc93b1 (unc-93 homolog B1, TLR signaling regulator): Unc93b1<tm1.1Kmiy>/Unc93b1<tm1.1Kmiy> PMID:21683627
